# Thoracic scoliosis

Organism: Homo sapiens
Source: Enrichr library DisGeNET
Set type: genes associated with a disease
Resource: https://www.disgenet.org

Genes (9):
- GDF3 (growth differentiation factor 3)
- MOGS (mannosyl-oligosaccharide glucosidase)
- NEK9 (NIMA related kinase 9)
- NF1 (neurofibromin 1)
- PEX5 (peroxisomal biogenesis factor 5)
- PIK3R2 (phosphoinositide-3-kinase regulatory subunit 2)
- RBBP8 (RB binding protein 8, endonuclease)
- VPS13B (vacuolar protein sorting 13 homolog B)
- WDR81 (WD repeat domain 81)
